Organism: Aspergillus nidulans FGSC A4
Source: Gene Ontology annotations
Aspect: molecular function
Evidence codes: IEA electronic annotation

Genes annotated directly: enables, IEA (6):
ANIA_06835 ANIA_07131 ANIA_08004 ANIA_09384 apdE COQ6

Further genes annotated to more specific terms (6):
ANIA_01901, ANIA_03349, ANIA_08283, ANIA_08438, ANIA_10950, erg1

GO term: oxidoreductase activity, acting on paired donors, with incorporation or reduction of molecular oxygen, reduced flavin or flavoprotein as one donor, and incorporation of one atom of oxygen
Catalysis of an oxidation-reduction (redox) reaction in which hydrogen or electrons are transferred from reduced flavin or flavoprotein and one other donor, and one atom of oxygen is incorporated into one donor.
Identifier: GO:0016712
Parent terms: is a monooxygenase activity; is a oxidoreductase activity, acting on paired donors, with incorporation or reduction of molecular oxygen
Child terms with annotated genes: squalene monooxygenase activity (1); sterol 14-demethylase activity (4); benzoate 4-monooxygenase activity (1); aromatase activity (1)
